Organism: Drosophila melanogaster
Source: Gene Ontology annotations
Aspect: molecular function
Further genes annotated only to more specific terms: 673
Evidence codes: IEA electronic annotation

Genes annotated directly (1):
- blw (bellwether): enables, IEA

GO term: adenyl ribonucleotide binding
Binding to an adenyl ribonucleotide, any compound consisting of adenosine esterified with (ortho)phosphate or an oligophosphate at any hydroxyl group on the ribose moiety.
Identifier: GO:0032559
Parent terms: is a adenyl nucleotide binding; is a purine ribonucleotide binding
Child terms with annotated genes: ATP binding (667); AMP binding (3); cAMP binding (3); ADP binding (4); 2',3'-cyclic GMP-AMP binding (1)
